MAGED1
Homo sapiens, miEAA, NPInter mature

microRNAs (10):
hsa-miR-154-3p, hsa-miR-181b-3p, hsa-miR-376a-3p, hsa-miR-376b-3p, hsa-miR-4262, hsa-miR-4644, hsa-miR-487a-3p, hsa-miR-543, hsa-miR-615-3p, hsa-miR-760
